Gene set: chn2
Organism: Homo sapiens
Source: Harmonizome dataset GeneRIF Biological Term Annotations
Set type: biological term
Association: gene-biological term associations from literature-supported statements describing functions of genes
Measurement: association by literature curation
chimerin 2. This gene encodes a guanosine triphosphate (GTP)-metabolizing protein that contains a phorbol-ester/diacylglycerol (DAG)-type zinc finger, a Rho-GAP domain, and an SH2 domain. The encoded protein translocates from the cytosol to the Golgi apparatus membrane upon binding by diacylglycerol (DAG). Activity of this protein is important in cell proliferation and migration, and expression changes in this gene have been detected in cancers. A mutation in this gene has also been associated with schizophrenia in men. Alternative transcript splicing and the use of alternative promoters results in multiple transcript variants. [provided by RefSeq, May 2014] (NCBI Entrez Gene Database, 1124)

Genes (2):
INSR, CHN2
